L-tyrosine transmembrane import into vacuole
Nakaseomyces glabratus CBS 138, Gene Ontology annotations

The directed movement of L-tyrosine into the vacuole across the vacuolar membrane.

Identifier: GO:0090514
Parent terms: is a tyrosine transport; is a amino acid transmembrane import into vacuole; is a L-alpha-amino acid transmembrane transport
Aspect: biological process
Evidence codes: IEA electronic annotation

Genes annotated directly (1):
- CAGL0G03619g: acts upstream of or within, IEA
